# Neural crest cell, Lymphoid tissue

Organism: Homo sapiens
Source: CellMarker 2.0
Tissue: Lymphoid tissue
Condition: normal

Marker genes (1):
- NGFR (nerve growth factor receptor): experiment (PMID 32473779)

Cell Ontology: CL:0011012
Papers: Developmental stages of tertiary lymphoid tissue reflect local injury and inflammation in mouse and human kidneys. Kidney international 2020 (PMID 32473779)
